# inositol phosphate phosphatase activity

Organism: Dictyostelium discoideum
Source: Gene Ontology annotations
Aspect: molecular function
Evidence codes: IEA electronic annotation

Catalysis of the reaction: inositol phosphate(n) + H2O = inositol phosphate(n-1) + phosphate. This reaction is the removal of a phosphate group from an inositol phosphate.

Genes annotated directly (1):
- Dd5P4 (RhoGAP domain-containing protein): enables, IEA

Further genes annotated to more specific terms (10):
- bpnt1 (3',5'-bisphosphate nucleotidase 1)
- Dd5P1 (inositol 5-phosphatase)
- Dd5P2 (inositol 5-phosphatase)
- Dd5P3 (inositol 5-phosphatase)
- DDB_G0268652 (3',5'-bisphosphate nucleotidase)
- DDB_G0286993 (hypothetical protein)
- DDB_G0292920 (C2 tensin-type domain-containing protein)
- impa1 (inositol monophosphatase)
- mipp1 (multiple inositol polyphosphate phosphatase)
- pten (3-phosphatidylinositol 3-phosphatase)

Identifier: GO:0052745
Parent terms: is a phosphatase activity
Child terms with annotated genes: inositol hexakisphosphate phosphatase activity (2); inositol bisphosphate phosphatase activity (2); inositol trisphosphate phosphatase activity (4); inositol tetrakisphosphate phosphatase activity (2); inositol pentakisphosphate phosphatase activity (1); inositol monophosphate phosphatase activity (1)
